NCOR2 (nuclear receptor corepressor 2)
Homo sapiens, TFLink, small-scale evidence

Targets (9):
- PCK2 (phosphoenolpyruvate carboxykinase 2, mitochondrial): chromatin immunoprecipitation assay, inferred by curator [GTRD, TRRUST]; PMID 17456789, 29087512, 27924024
- UGT2B17 (UDP glucuronosyltransferase family 2 member B17): inferred by curator [IntAct_via_DoRothEA]; PMID 26175416, 24234451
- UGT2B15 (UDP glucuronosyltransferase family 2 member B15): inferred by curator [IntAct_via_DoRothEA]; PMID 26175416, 24234451
- AR (androgen receptor): inferred by curator [TRRUST]; PMID 21720703, 29087512, 16373395
- IGF1 (insulin like growth factor 1): chromatin immunoprecipitation assay, inferred by curator [ReMap, TRRUST]; PMID 29126285, 29087512, 18193094
- IL12B (interleukin 12B): chromatin immunoprecipitation assay, inferred by curator [GTRD, IntAct_via_DoRothEA, ReMap]; PMID 29126285, 27924024, 24234451, 21310195
- ABCB11 (ATP binding cassette subfamily B member 11): inferred by curator [IntAct_via_DoRothEA]; PMID 25675114, 24234451
- NR1I2 (nuclear receptor subfamily 1 group I member 2): inferred by curator [TRRUST]; PMID 16219912, 29087512
- MYCN (MYCN proto-oncogene, bHLH transcription factor): chromatin immunoprecipitation assay, inferred by curator [GTRD, ReMap, TRRUST]; PMID 21212796, 29087512, 29126285, 27924024
